PLACK syndrome
Rattus norvegicus, Alliance of Genome Resources disease annotations

An skin disease characterized by peeling skin in association with leukonychia, acral punctate keratoses, cheilitis, and knuckle pads that has material basis in homozygous mutation in the CAST gene on chromosome 5q15.

Identifier: DOID:0070526
Synonyms: CAST-RELATED CONDITION; PEELING SKIN-LEUKONUCHIA-ACRAL PUNCTATE KERATOSES-CHEILITIS-KNUCKLE PADS SYNDROME; peeling skin with leukonychia, acral punctate keratoses, cheilitis, and knuckle pads; PLACK
Parent terms: is a peeling skin syndrome; is a keratosis; is a cheilitis; is a Leukonychia Totalis
Evidence codes: IEA electronic annotation

Associated genes (1):
- Cast (calpastatin): implicated via orthology, IEA based on CAST (Hsa)
